Organism: Mus musculus (genes given as human orthologs)
Source: Harmonizome dataset MPO Gene-Phenotype Associations
Set type: phenotype
Association: gene-phenotype associations from phenotyping studies of knockout mice
Measurement: association by various assays depending on phenotype

Genes (60):
- FCER1G (Fc epsilon receptor Ig)
- PELI1 (pellino E3 ubiquitin protein ligase 1)
- TNFRSF21 (TNF receptor superfamily member 21)
- FOS (Fos proto-oncogene, AP-1 transcription factor subunit)
- TLR4 (toll like receptor 4)
- CLEC6A (C-type lectin domain containing 6A)
- ZC3H12D (zinc finger CCCH-type containing 12D)
- LIF (LIF interleukin 6 family cytokine)
- MARCHF7 (membrane associated ring-CH-type finger 7)
- MYD88 (MYD88 innate immune signal transduction adaptor)
- IL20RB (interleukin 20 receptor subunit beta)
- RGS16 (regulator of G protein signaling 16)
- CD44 (CD44 molecule (IN blood group))
- ADORA2A (adenosine A2a receptor)
- ITK (IL2 inducible T cell kinase)
- MGAT5 (alpha-1,6-mannosylglycoprotein 6-beta-N-acetylglucosaminyltransferase)
- MIR155 (microRNA 155)
- CLEC4D (C-type lectin domain family 4 member D)
- NFKB2 (nuclear factor kappa B subunit 2)
- IL4R (interleukin 4 receptor)
- ADORA2B (adenosine A2b receptor)
- ORAI1 (ORAI calcium release-activated calcium modulator 1)
- CCR6 (C-C motif chemokine receptor 6)
- FLG (filaggrin)
- CLEC4E (C-type lectin domain family 4 member E)
- SDC1 (syndecan 1)
- ICOSLG (inducible T cell costimulator ligand)
- GRN (granulin precursor)
- TNFRSF14 (TNF receptor superfamily member 14)
- CCR4 (C-C motif chemokine receptor 4)
- TNFSF12 (TNF superfamily member 12)
- CCR1 (C-C motif chemokine receptor 1)
- CARD9 (caspase recruitment domain family member 9)
- PRF1 (perforin 1)
- GFI1 (growth factor independent 1 transcriptional repressor)
- IL17RB (interleukin 17 receptor B)
- GPR34 (G protein-coupled receptor 34)
- TNFSF13 (TNF superfamily member 13)
- SPP1 (secreted phosphoprotein 1)
- SIGLEC1 (sialic acid binding Ig like lectin 1)
- TNFSF14 (TNF superfamily member 14)
- LPAR2 (lysophosphatidic acid receptor 2)
- TLR2 (toll like receptor 2)
- IL13RA2 (interleukin 13 receptor subunit alpha 2)
- CD19 (CD19 molecule)
- CCL13 (C-C motif chemokine ligand 13)
- NFIL3 (nuclear factor, interleukin 3 regulated)
- TIGIT (T cell immunoreceptor with Ig and ITIM domains)
- ADAM17 (ADAM metallopeptidase domain 17)
- SASH3 (SAM and SH3 domain containing 3)
- CD300A (CD300a molecule)
- PINK1 (PTEN induced kinase 1)
- PILRB (paired immunoglobin like type 2 receptor beta)
- IFNG (interferon gamma)
- IL4 (interleukin 4)
- MEFV (MEFV innate immunity regulator, pyrin)
- LAT2 (linker for activation of T cells family member 2)
- HAVCR1 (hepatitis A virus cellular receptor 1)
- DUSP4 (dual specificity phosphatase 4)
- IL13 (interleukin 13)

Gene list: abnormal interleukin-10 secretion
anomaly in the production or release of a cytokine produced by a variety of cell types, including T-cells, monocytes, dendritic cells and epithelial cells that exerts a variety of effects on immunoregulation and inflammation (Mammalian Phenotype Ontology, MP_0008659)
Link: http://www.informatics.jax.org/searches/Phat.cgi?id=MP:0008659
